Gene list: PMC7730698 F2
Species: Homo sapiens
Database: Enrichr library PFOCR Pathways 2023
Study: PMC7730698
Set type: genes read from a pathway figure of a published paper
Resource: https://pfocr.wikipathways.org/

Genes (9):
DKK1 GSK3B WNT3A MYC FOXP3 LRP5 WNT5A RYK LRP6
